GO term: regulation of cell cycle process
Species: Macaca mulatta
Database: Gene Ontology annotations
Description: Any process that modulates a cellular process that is involved in the progression of biochemical and morphological phases and events that occur in a cell during successive cell replication or nuclear replication events.
Identifier: GO:0010564
Parent terms: is a regulation of cell cycle
Regulates: regulates cell cycle process
Child terms with annotated genes: regulation of sister chromatid cohesion (15); regulation of mitotic nuclear division (82); regulation of reciprocal meiotic recombination (2); negative regulation of cell cycle process (194); regulation of centriole-centriole cohesion (2); regulation of cytokinesis (75); regulation of DNA endoreduplication (3); regulation of spindle elongation (1); regulation of cytokinetic process (7); regulation of nuclear cell cycle DNA replication (9); regulation of meiotic nuclear division (16); regulation of mitotic centrosome separation (6); regulation of centrosome cycle (47); regulation of chromosome segregation (87); regulation of attachment of spindle microtubules to kinetochore (15); regulation of G0 to G1 transition (7); positive regulation of cell cycle process (177); regulation of synaptonemal complex assembly (1); regulation of spindle organization (43); regulation of cell cycle phase transition (285); regulation of mitotic chromosome condensation (2); regulation of G1 to G0 transition (1); regulation of meiotic cell cycle process involved in oocyte maturation (1); regulation of centriole elongation (9); regulation of mitotic nuclear envelope disassembly (1)
Aspect: biological process
Further genes annotated only to more specific terms: 493
Evidence codes: IBA biological aspect of ancestor; IEA electronic annotation; ISS sequence or structural similarity

Genes annotated directly (5):
- USP44 (ubiquitin specific peptidase 44): involved in, IBA
- INSM1 (INSM transcriptional repressor 1): involved in, IBA
- SOX9 (SRY-box transcription factor 9): involved in, IEA; ISS
- INSM2 (INSM transcriptional repressor 2): involved in, IBA
- HMGA2 (high mobility group AT-hook 2): involved in, ISS

Genes annotated directly: involved in, IEA (18):
ATRX, BIN1, DCUN1D3, E4F1, FBXW5, MYC, PKD1, PLK1, PLK2, PLK3, PLK4, PLK5, RPRD1B, SFRP1, SND1, TXLNG, USP51, WAPL
